# hsa-miR-1470

Organism: Homo sapiens
Source: Harmonizome dataset TargetScan Predicted Nonconserved microRNA Targets
Set type: microRNA
Association: target gene-microRNA associations predicted using nonconserved miRNA seed sequences
Measurement: association by computational motif search

microRNA 1470. microRNAs (miRNAs) are short (20-24 nt) non-coding RNAs that are involved in post-transcriptional regulation of gene expression in multicellular organisms by affecting both the stability and translation of mRNAs. miRNAs are transcribed by RNA polymerase II as part of capped and polyadenylated primary transcripts (pri-miRNAs) that can be either protein-coding or non-coding. The primary transcript is cleaved by the Drosha ribonuclease III enzyme to produce an approximately 70-nt stem-loop precursor miRNA (pre-miRNA), which is further cleaved by the cytoplasmic Dicer ribonuclease to generate the mature miRNA and antisense miRNA star (miRNA*) products. The mature miRNA is incorporated into a RNA-induced silencing complex (RISC), which recognizes target mRNAs through imperfect base pairing with the miRNA and most commonly results in translational inhibition or destabilization of the target mRNA. The RefSeq represents the predicted microRNA stem-loop. [provided by RefSeq, Sep 2009] (NCBI Entrez Gene Database, 100302127)

Genes (520):
SEMA6C, PTPRH, EFNA1, ZBTB34, MRPL22, PRKCD, ZNF746, SGCD, EMX2, CD276, KCNJ3, SRP19, POPDC1, MPEG1, C11orf52, CDC123, GPR61, GOLGA3, FCHSD2, GOSR1, ABI3, APOL4, BAGE, GLRA1, CCDC28A,
TNPO2, DPP6, FPGS, ELOB, TM7SF3, LYSMD4, FLCN, PEG10, ITGA3, MAN2B2, NUP98, MAP7D3, COTL1, PCTP, NEUROG1, SLIT1, OLIG3, NELFB, ECE1, DDX51, ITM2C, FEM1A, SPTB, ADORA1, ANKRD11,
TTLL4, IL10, ARHGEF16, CCDC85B, SMG7, TBX2, SULT4A1, ING4, ARFGAP1, SPSB3, RUNX1, C1QL4, CACNG2, SEMA3B, S100B, APLP2, DLX1, LCLAT1, SNX22, ESF1, GRM6, UHRF1, PCYT2, ESR2, LARGE1,
PPIF, ERVV-1, AQP2, SRGAP3, CEP170B, NGFR, BRD3, FIGNL2, AQP10, TBC1D30, TNFRSF10D, DDIT4, GRM5, RAB3GAP1, CARM1, GATA3, LRRC59, RANBP3, SSH2, CCDC71L, EPB41, LHX5, DIS3L2, FAM219A, SOX4,
USP20, MSI1, STXBP4, MAPKAP1, SP6, ABL1, CSMD2, AP5Z1, ABCB9, C3orf38, TMPRSS6, WT1, WDFY4, SF3B1, HTRA3, ZNF471, ANKRD27, C2orf72, ZNF737, BCL7A, SERTAD3, ZNF234, MYH11, GRIN2B, DPPA2,
TMEM220, PSD4, DENND3, RNF138, PXK, SETD1B, TLCD4, CEP97, PYGL, SLC2A14, SLCO4C1, RHOBTB3, MAGI1, EXOC7, ACOX1, CARHSP1, CAMKK1, ATF6B, IL11, SORCS2, GP5, COPS3, ZNF418, COX19, SFXN1,
ANKRD2, SNX8, TUBB6, CDC37L1, HR, FSTL3, TMX2, TUBB1, RNF125, SIRT5, ASB7, SAMD11, CPA6, MMP25, LARP1, PCGF6, RHOB, MON2, RAD51B, PDE3A, CA8, NCKAP5, SUPT4H1, PAX5, RCC1,
THRB, CLDN1, KBTBD8, EPS8L2, TMEM14B, C5orf63, PRRC1, IFI35, DNMT3A, RPL36A, ARL1, ATXN1L, HNRNPH2, INPP5D, GHSR, PDZD4, IQCJ, PSMD10, ZDHHC5, PRMT6, RPP25L, SKA3, GLI2, TMED7, FBN2,
TPM3, MACC1, BTN3A1, TARS3, HOXB7, LRRC8C, ENGASE, HDHD2, NUP54, CLEC3A, AUNIP, SCUBE3, SOX11, TEX13B, XKRYP7, FOXP4, CD300LG, ANKRD54, TBX4, KCNK3, BRAP, CYSLTR2, TBCEL, ZKSCAN1, ZKSCAN5,
MYOZ1, DAZAP2, SMPX, CD226, SLC27A2, XKRY, PHACTR4, NDNF, NME1, ZSWIM6, EPHA10, SERPINE2, ZNF100, SLC22A1, KLHL4, TUSC2, CCDC34, ISY1, TRAPPC14, LINC01465, KIF5B, TNFSF18, SMCO4, EVA1C, CLOCK,
PIN4, DMRTA2, PARD3B, LPCAT1, JPT1, ZBTB12, PDE6D, APPL2, EGFR, BCL2L11, TOX3, SLC6A2, DHRS7, DAPK1, KIRREL2, LINGO3, MDP1, APBA3, FLVCR2, HTT, MAGEB3, TPBG, ZNF674, HARBI1, BAK1,
SIRAL2, LUZP1, CDC25A, FMN2, UCK1, TPD52L2, SLC4A1, KIAA0040, SERPINH1, CNTNAP2, IFT22, CPEB3, OPRM1, SEC22A, AOPEP, KCNB1, NSD2, CLDN12, MCTP1, MPPED2, WNT9B, GYG2, GRN, PSMB2, HMGN1,
CNR1, PPM1D, GCOM1, GAS2L2, OTUB2, HAS3, FAT4, ACSS1, DNAJC12, CFAP68, KIF19, KIAA1191, MXRA7, MRNIP, TARS2, ADTRP, FOXA2, LPAR4, SON, C1orf116, SUCO, CACTIN, ADAMTS6, VKORC1, TMEM25,
F2RL2, SLC46A3, CELF2, RFXAP, BRD10, SLC25A43, PARVG, TLK2, CHAF1B, KCNJ2, TPD52L3, RAB40C, BCAS1, CD68, C2CD4C, TNFRSF8, ADAP1, EFNA2, TRAK1, PPP1R14D, EPHB1, ZYX, SMIM10, STEEP1, EBP,
GRAMD2B, GID8, FOXD4L5, NOL3, FAM133B, NMT2, FOXD4L4, INHBB, CCDC61, ACE, ZBTB22, FOXD3, ABCB11, CTBP2, SLC2A3, ZNF395, TRIT1, ENDOD1, KRT79, SH3RF3, GPR158, ODF2, SNX17, CLDN5, KRT32,
ABCA12, BCCIP, TBC1D9, KIF26A, CNNM2, MTARC2, SLC16A1, INHBA, ZNF385D, PRKCH, GPC2, ILK, CD300E, MON1B, ERVV-2, MYDGF, STOM, GCNT3, SMARCC1, GABARAPL1, RRS1, BTG1, ROM1, LIMA1, IL4R,
ZNF676, DHFR2, IRAK2, BORCS6, MAGEB18, MYOM1, HAGHL, CRLS1, CTPS2, CLCN3, NADSYN1, SMS, IL1A, ZNF816-ZNF321P, IL13RA1, CNKSR3, BCL2L2-PABPN1, PRTFDC1, CPXM1, ERMN, EBF3, PABPN1, PKLR, PROC, GEM,
FLG2, SPOP, PRDM4, FXN, ASCL2, MED8, ARHGEF25, CHLSN, TCF12, TMEM201, MAP2K7, SLC2A10, OSM, MAP1A, FAM110A, BSPRY, KCNK10, UBXN2B, GZMM, POU5F1B, DHX58, ADCK2, PCDH1, LRRC8E, GLIS3,
MVD, AFF2, INHBC, MECP2, ERG, ZMAT2, ZNF462, EPHA1, RASA3, ORAI1, EEIG1, COL6A3, DENND5B, ADD2, TRIM27, APC, PRPSAP1, ZNF671, ASTN1, POU5F1, RAD54L2, SMPD4, GPX3, GNPDA1, NDC1,
ZWINT, STAG1, SCN2A, TTC21A, PLEKHG5, ZCCHC12, ZNF579, MYH13, TMEM183A, TMEM183BP, AFAP1L1, CASP10, PHTF2, SLC26A6, FLRT1, CAPN8, SLC22A6, SUZ12, MYOCD, MAGEB6, FAM131B, ZBTB35, DNAJA4, TOR2A, HELZ2,
JARID2, P2RY8, CUX2, UBA52, ITGB3, HADHA, SLC20A1, RNF25, COL12A1, FAM110D, AGBL5, PCYOX1L, UVRAG, AMER1, MCU, BHLHE40, ZNF212, GAB3, POFUT4, PKP3

Link: http://www.targetscan.org/cgi-bin/targetscan/vert_70/targetscan.cgi?mirg=hsa-miR-1470
